Set: mediated
Species: Homo sapiens
Database: Harmonizome dataset GeneRIF Biological Term Annotations
Set type: biological term
Association: gene-biological term associations from literature-supported statements describing functions of genes
Measurement: association by literature curation

Genes (2328):
COL10A1, VCP, CES2, TSHR, NPSR1, ACBD3, PTAFR, POU2F2, NFKBIA, LIN9, ESRRA, CAT, HIF3A, CD1D, KCNK18, NAMPT, HPN, DUSP5, CTSB, CSH1, SOCS2, XIAP, ANXA2, TPR, KPNA2,
TGM2, PTGS2, MYCBP, FGFRL1, MYL12B, SOCS3, LRP1, CSF1R, TFDP3, SCFD1, BID, CYP2C9, PHPT1, ITGA2B, BMPER, SALL4, HEXIM1, NEK11, SPHK2, NR0B1, MSH3, GNG11, PIK3R1, IFT54, ROCK2,
UBE2A, HDAC1, PSMD4, TLN2, CRP, SLC44A1, TNFSF9, PLA2G1B, POU3F2, ACACA, C1R, CHTF18, EIF4E, GPI, KAT2B, RRAD, NEDD9, NOS3, PPP2R1B, ACER1, HSPA5, SMAD1, HNRNPA2B1, VIPR2, NGF,
NCOA6, CENPE, CCL7, CNOT7, ZC3HC1, ABCC10, GPIHBP1, HIPK2, NDRG1, CTSK, CUL2, TFR2, LPAR2, CXCR6, STK3, PTP4A3, HLA-DRB1, IL21, PRL, FMO1, ADRB1, NR5A1, IRF5, CAVIN1, APBA2,
MBL2, LDLRAP1, ATF4, ADA, GNAI2, KLLN, PKNOX1, S100A2, MARCHF1, BCL2L1, MUC5B, CANX, HTR2A, MIR204, HSF4, CNR1, EIF2AK1, TAF12, IL1RN, CTSS, MMP9, RAD1, DHCR24, NPPB, CUL4A,
H2AX, AP2B1, FOSB, NRIP1, PABPC1, NPFFR2, DNMT3A, TIMELESS, TERT, CSPG4, SH3GLB1, FGF2, ARG1, MPDZ, RBL2, SOS1, DNMT1, RHOA, ZNF436, PROC, SYCP3, NTRK2, HGF, TRMT10C, NFKB1,
CUL7, POLD2, MMP13, PTGES, LOC647859, TJP1, FADD, DCAF1, NRAS, HSPA4, ETS2, HVCN1, EEF1A1, KLF6, WDR48, IFT57, HTT, ITGB8, SGK2, PTPN2, PTPN6, CBX2, NCOA2, RIPK2, MCM7,
RAC2, CTSD, PARP1, BNIP3, PRDX2, SLC5A6, DOK1, TYR, MIR20B, ADAM17, BIRC6, SEMA3B, ADRA1B, GRM1, BCAR4, IL4, YWHAQ, EDN1, CRTC2, PIK3CG, DHX36, CDCA2, HIP1, TNPO1, MEOX2,
SPIB, RUNX1, MIR16-1, MIR125B1, CXCL10, CALB1, SRP72, MIR182, MIR15B, CD9, MIR203A, CRH, PSMA3, KLF10, PIM1, THY1, NFATC2IP, LCP2, RUVBL2, PPFIA1, ERBB3, MAPK8, SETD7, IL1B, DAAM1,
FLNB, XRCC6, SPRN, IGFBP2, SIAH1, SKP2, CDK4, CD81, RECQL4, SPRY2, ADIPOR1, CASP6, MIR342, DIAPH1, KRAS, PML, KIF13A, ORM1, P2RY6, JUND, PPARD, TP53INP1, IL18, BSG, CASP8AP2,
FGF1, MTHFR, NOTCH3, SSTR2, PKD2, HPGD, HDAC8, ID2, SLC2A2, CD5, ARHGEF2, MIR17HG, MT2A, CR2, ITGA2, SLC20A1, LHCGR, ICAM1, PSENEN, SFRP1, RAB22A, LAMC1, BCAR1, SSTR1, MAPK8IP1,
SERPINA1, IGFBP6, GSTM1, SMYD3, CD55, KLK6, CYP4F2, RAB11A, MIR1-1, TNFSF14, SSRP1, MAP2K5, FCER2, KCND2, PDGFC, ELAVL1, PRKCE, LPA, SUMO1, SHH, XAF1, CYBB, CUX1, ZNF185, OGT,
ADORA2B, MAPK7, NDE1, ZC3H12A, RSAD2, LDLR, CCKAR, FCGR3B, SOX10, NCAM1, AGTR2, PRKCB, TLR2, ILF3, INTS9, FADS2, TMPO, CADM1, OCLN, ITGB4, PKN2, RGS9BP, HMOX1, LRP5, CDK8,
MRGPRX2, CDC20, CLDN2, MIR138-2, PIK3CA, JAK2, SSH1, HIF1A, ARF6, KNG1, YWHAQP4, FUS, PTCH1, CHST11, LMO2, HNF4A, CTLA4, TYK2, SDHC, DKK1, CPB2, CCL2, AGO2, INS, BGLAP,
HRAS, NR2F2, TSPY1, DUSP12, HHEX, PLAUR, MIR155, FGF10, MYD88, STAT6, FGF18, MIR138-1, SERPINH1, PRKN, ADRA2A, NCK2, GDF15, ERCC2, C3, MAPK9, SLC2A1, ENO1, IRF9, NCF1, CDK5R1,
WNT5A, DUSP1, HAMP, HDGF, ROCK1, ORAI2, DUOX1, PTGES2, UBA2, ZNF764, PRDM2, CLPTM1L, TMEM216, RNMT, SSB, INTS11, MLH3, SCGB3A1, MIR27B, NTS, PTCRA, SMN1, SESN2, FCGR2A, RNF8,
MYB, CAPN2, IL24, PIAS1, PREX1, MUC1, HLA-DQB1, ERN2, HCN1, SORBS1, FGF23, SLC46A1, CXADR, TLR3, UBE2D3, GCG, SLC31A1, LPAR1, ATF2, OGG1, PSMC5, FANCD2, PRKD2, ARHGDIA, PAIP2,
GAD2, TBCE, PPP1R10, TAMALIN, IFI44, OXT, GET3, EIF2AK3, GHRL, VCAN, TM4SF5, PTGIR, SPP1, TIMP2, MDFIC, SGO2, EXOSC1, SORL1, TNFRSF10A, LILRB1, MAP2K7, RGCC, MRE11, H1-4, S100A7,
CXCL16, MIR223, CD276, TBXA2R, CYBA, NUCLEOLIN, RUNX2, EXOSC7, CCND2, EP300, MAPK14, FSHR, IRF1, IGF2BP2, PPP2R2B, THRB, TMEM70, MTDH, HOXA5, CLN3, MIR122, XIST, OPRM1, GP1BB, XBP1,
SP3, GRN, ALOX5, PANX1, LPL, SLC44A2, SH2D2A, USP9X, IL11, NOTCH2, RECQL5, LIPC, PARK7, CDKN1C, ANXA1, GJB1, GPR4, GOLGB1, MYLK, GC, AGR2, IRF7, GABBR1, HTR2B, EFNA1,
PDLIM2, NBN, AXIN2, ADAMTS5, TGFA, EIF3F, LIG3, REG1A, CHRM1, CXCL1, UBC, SCD, IER5, BIRC3, DDIT3, NPC1L1, TTC12, SMOX, KIR2DS2, RO60, TLR7, ANKK1, PPARGC1A, PIGR, CEBPA,
STIM1, NFATC1, BST2, KRT14, CKAP5, RNF168, NEDD4, CDK2AP2, LIMK1, SLC7A11, AMER1, UBD, RAN, PEX19, SLC12A5, RLN1, WWOX, PTGER2, CASP8, PEA15, AICDA, TGFB1, ACE, GNRHR, CD36,
CALCA, COPS2, PROCR, GLI1, UCP3, DOK2, RNF4, FGF9, AGTR1, STRN, RARG, IL15, PRF1, TAF9, NRP1, HCAR2, ADAM15, CCL24, PCSK9, FOXM1, WNT3A, HTATSF1, YY2, TBPL1, DNAJB1,
GNRH1, LAMA1, SLC39A6, RPA1, PFN1, CBS, RPS6KA5, SMAD2, CTTN, EPAS1, PLSCR1, PPP2R5D, VHL, NEIL3, UNG, RACK1, ZNF224, PDCD4, ADRB3, GPA33, BPIFA1, HELLS, TGFBR1, APLN, CD58,
MBD2, NCF1C, DLL4, FERMT2, MVK, ATP1A1, SDC2, CCR5, GADD45A, KLF1, RARRES2, DELE1, ESR2, IFRD1, SLC26A3, MCL1, HSF1, NCKIPSD, EZH2, IGF2R, RHOG, MMP2, TRA, FASLG, TAF4B,
CCKBR, PRKCQ, GRB7, GNA13, CES1, UBE4B, LCN2, ZNF175, COPS5, PICK1, IGF1, NFKBIZ, TRAF2, CCL20, MIR221, NOS2, XPA, INSR, EPHB6, SLC22A11, TERF2, CD70, EIF4G2, FLT1, STMN1,
ITGA1, ZNF467, MIR520C, DDX6, FOLR1, MIR199A1, SIRPA, RHOC, ZMYM2, NACA, HCRT, PTEN, MS4A1, HOXA9, SLC5A5, DHX9, SNCA, TRIP10, MSH6, SSTR5, PTH1R, PTGER4, ARHGAP35, KCNQ1, CACNA1H,
RCOR1, ARID3C, LEF1, SLC6A4, FUBP1, CDKAL1, CHRM3, ACVR2A, STAG2, TFAP2E, FLII, DUSP16, SEL1L, TP53RK, GRSF1, MAPK6, KCNMA1, SCTR, SRSF10, MRPL41, ACE2, LMNA, CDC14A, HES1, NRG1,
ME1, EXO1, FURIN, CDK5R2, TAC1, PXDN, TRAF5, IL17A, TNFSF10, VAV2, TRAF6, SIAH2, ATM, SMAD9, TF, MAGEA11, HMGB1, ORAI1, UBE2D2, GRM4, SAE1, DKK4, TMEM138, RBP2, RAG1,
SELP, ACER2, COG4, S100B, KSR1, GLRX, IFNA2, BMP2, VWF, GSTP1, ACTA2, RPL18A, BMPR1B, KAT5, TLR8, VEGFC, MIR27A, ATP1B1, TCF3, NOD2, GZMM, NOTCH1, CBLB, ITGB6, HNRNPU,
LATS1, PPP2R1A, REN, STK11, SMARCA4, IAPP, LRP2, CREB1, PRAME, EIF4A1, HPGDS, MAD1L1, SFTPB, MAP1LC3B, RAPGEF3, SLC19A2, RAB4A, VKORC1, TLR1, KCNA3, APOB, CCNE1, NPR2, ID3, LEPR,
PAK4, LINGO1, CD24, SMAD5, SEMA3A, KCNQ5, FCGR3A, GNE, SRC, CNOT1, FGF21, CSF1, HTR1A, JARID2, RND3, SEPTIN9, HLA-A, TNFRSF11A, MMP1, F2RL1, KAT2A, F2RL3, PAX2, VIPR1, MAS1L,
CTNND1, MIR222, TEK, NR3C1, NAT2, HBB, TERF2IP, CSK, CXCL12, IL7, KPNA1, FOSL1, CCN1, NHERF1, HGS, IRS2, CSNK2A1, MIR137, MKKS, HSPG2, CD46, CCL3, EPO, RAP2B, PBX1,
FBLN5, TAB1, NR5A2, ANGPT1, LY75, CASK, STAT5A, ATG3, FLOT1, TFF1, IRF8, INPPL1, PHF20, NEO1, GDF5, FKBP5, NOD1, MECOM, NKX3-1, APOM, FAAH, PRKAR1A, OSMR, TFF3, KLRD1,
NLRP3, ZFYVE26, KEAP1, SNAP25, GLRA1, PLK4, PLXNB1, ATF3, ATP2C1, ERBB4, PSME1, LY96, FLNC, MEG3, EPS8, TMPRSS2, FOXD3, CDC25A, CLDN5, ABCG2, TIMP1, PNLIP, ACHE, SLC22A2, BRMS1,
SREBF2, S1PR2, PLOD3, IGF2, MAP3K2, PPIA, MIR200C, STK26, CORO1A, PHETA1, DMBT1, PYGM, MGMT, SLC19A1, LILRB4, ATXN2, GRP, TRAF3IP2, AHCYL1, SUB1, TCF4, ASS1, F2R, ABCC3, SLCO1A2,
POLRMT, APOH, ZC3HAV1, TRAF3, MTOR, PRKG1, ELK1, CCND3, SOD1, AQP1, PLD1, ID1, KIR2DL3, ING4, PRORP, HIC1, MAFB, SCARB1, LPAR3, EPX, CD4, EGR1, GPX3, IPO7, RARA,
UBB, SLC7A1, LGALS1, CNOT8, BBC3, SCGB2A1, FYN, NEIL1, PPM1L, GRK2, CLU, JUN, FBXL20, CCL25, ATG2B, ADAR, ADRA1D, UNC5C, RAD17, GCLC, ITSN1, MAP1LC3A, NCR1, LPIN1, LAMC2,
TNF, TNFRSF10B, ALK, CDK1, PTTG1, APOA1, AKT2, HDL3, CLEC4M, TGFB3, PATZ1, BAG3, POLK, LTBR, CD14, PPARG, IL2RA, TUB, TMSB10, ZNF382, SLC10A1, PPM1G, EXOC7, IFNG, ITGB5,
KLK1, BCL11A, KAT6A, NR1H3, RYR2, JAK3, RASA1, CARD10, WASF1, AHR, SERPINB3, PATJ, HAX1, NOG, CFL1, PRTN3, MIR448, SOST, POU5F1, PPP3CB, SRGAP3, RPL7, CD44, MEFV, DYSF,
ITGAL, ADGRE5, RAF1, MAGEA1, VDR, IL2, ICAM3, TRPC1, RASSF1, SELPLG, PKMYT1, GPR68, CCR2, DMC1, PRNP, CNDP1, GPX4, RHOV, VAPB, SLIRP, OXCT1, CERK, BIRC2, ZP4, DAPK2,
IDO1, SLC8A3, PLAU, WEE1, PLA2G7, TACR1, BATF2, SLC52A1, ARFIP1, S1PR1, SOCS5, FN1, NCK1, POLE, BAK1, PPM1D, CD7, CD82, C4BPB, EIF4EBP2, MDC1, SATB1, MAPK8IP3, PLCG1, CSF2RA,
DRD2, SYT13, ARL2, TICAM1, NFE2L2, PDCD5, MIRLET7A1, GH1, MEIS2, PYY, LCK, GABPA, FFAR3, XRCC3, KRT8, MAP2K4, KAT8, IL10, UCN3, IL12A, CD300A, MIR106B, JAG1, ADAMTS2, BMP4,
RAB7A, ELANE, IL5, NOXO1, FZD3, HSD11B2, IFIH1, CTSL, RAP1A, KIF23, OCRL, TULP1, SCN5A, ERBB2, VAMP7, CDC42, HTR4, SLC28A3, ANKRD17, TNFRSF11B, KDM5A, BRAF, DSG3, ANG, COPS4,
CASP1, DLL1, ANTXR2, IL32, CDX2, HDAC7, SLC25A11, FPR1, RXRA, ABCB1, CASP7, CARD14, NT5E, PSD, DPP7, FAF1, ZHX1, CDH2, TFPI, SLC22A12, MAGEA3, ARTN, CYP2E1, F13B, ARL6IP5,
CCDC26, STAT2, SORT1, IL6ST, PRKACA, OPRK1, CDC27, HRH1, SNAI1, FABP4, ANGPT2, RIPK1, PIN1, GORAB, STX2, PTGS1, SRP68, RAB35, NCOR1, PRKDC, IPO5, F11, TBK1, MIR214, SMARCB1,
MFN2, CHUK, ABCG8, SELE, STIM2, NR0B2, TMEM205, HPSE2, POSTN, F13A1, NME1, KLRC1, ABCG5, MPPE1, CUL1, KISS1, CSF2, PSEN1, VRK2, WNK1, SDC1, NOL3, GABRG2, PLXND1, LEP,
ARB2A, MAS1, PDGFA, BDKRB2, TACC3, NFAT5, CACNA1G, PPP3CA, PRKAA1, RAD18, MFN1, GHR, SLC4A4, AKT1, ARF1, ENTR1, SORBS2, CAMP, EMX2, COL2A1, DEFB4A, SPTAN1, SCGB1A1, HSP90B1, RNASE7,
ITGB2, MYC, ACKR3, BIRC5, EGFR, GP6, TRPC3, PSMD10, LMNB1, BAX, NR4A1, SMURF1, FGFR2, CFLAR, DRD4, PIK3R2, DLG4, HMGCR, SLC6A3, SLC16A4, CDCP1, SEC22B, HLA-F, ADAMTS1, ADORA3,
CHTF8, P2RY2, DPP4, ITGA11, EPS15, MIR22, LYN, SLC5A7, GDE1, HAVCR1, YBX1, GPER1, TRPM7, PTK2, PTPRH, SPHK1, SLC11A1, HP, TPST2, CD47, NOX4, ABI1, GNAO1, HSP90AA1, SNX9,
SMG1, BUB1, IKBKG, ILK, PAF1, HCRTR1, GRIN2B, CAPRIN2, CHRNA1, ATG4B, TNS1, PIWIL2, ESR1, CA12, KLF2, CD274, DLG1, CTR9, AIFM1, SOX11, CD28, HDAC9, IRAK3, YWHAG, CX3CL1,
FFAR1, HPSE, SCN8A, TRPA1, MAP3K8, HIVEP3, MOG, STATH, GUCY2C, CCN2, ITGAX, CLTC, CCND1, SOX4, PRKCSH, SERPINE1, MYL2, E2F1, CMA1, PLD2, EGF, REL, SLAMF7, HSPA14, CFH,
ACTA1, KCNJ8, IL27, TNFRSF1B, PTN, GATA1, DYRK1B, IL17RC, USP1, ARID3B, PLA2G4A, TBX5, CDH1, NPC1, LAIR2, CD2AP, BECN1, PCNA, XRCC4, COL1A2, HNRNPUL1, CMTR1, FOXC1, DUOX2, NOTCH4,
PCGF2, IL4R, NMI, PRDM1, FGFR3, MIR424, BCL2L12, DFFB, SDC4, GAK, TAB2, GRIN2A, CCL4, ATP6V0B, CACNA1C, HCK, APBB2, NTRK1, THEM4, TLX1, MNDA, DCLRE1C, PURA, KDR, CDK6,
CCL28, RASSF2, GRK3, BMPR1A, EMD, RHOU, PLK1, ARG2, TNC, TNFSF11, SEMA3E, F12, LATS2, GJA4, CSF2RB, KCNE1, IRS1, TUBB3, THBD, HSD11B1, PMEPA1, NGFR, ADAMTS13, S100A9, HMMR,
AGER, SOD2, IL17RD, TNK2, CFTR, F2RL2, PRKD1, CD40, AURKA, PINX1, MST1R, CSF3, FZR1, SLC6A2, NSD1, PEX5L, DAOA, MATR3, HIKESHI, REV3L, MSH2, MAP2K1, IMPDH1, REST, ENG,
ZFAND6, ADAM10, ITGA3, MAGEA4, AP2A2, TBC1D4, SIRT1, FSHB, SLC25A20, ARHGDIB, GJB2, FCER1A, UCN2, MMP14, CXCL17, VMP1, CASP9, GAST, GNAI1, FLT3, IRAK4, RALBP1, F8, JUNB, HRH2,
ATG14, SLC16A1, ITGB3, MRC1, PDX1, MIR132, SLC19A3, DTNBP1, ASAH1, ITPKA, BCL2, PVR, HSPB2, YWHAZ, LIF, CUL5, LIN28A, SCD5, CALM1, PTX3, CRYAB, RBX1, MAGEC2, GUSB, APOBEC3A,
PDE4A, PLCE1, BRCA1, EPHX1, SIM1, KRT5, POLB, MSMB, TAGLN, IKBKB, NEWENTRY, WT1, SERPINF2, MIR371A, SULF2, P2RX3, TRIM5, INSIG1, KIF2C, APOC1, ITCH, CELA3B, APOE, PPP1CA, BCL2L11,
CCL18, ATG7, CNTN1, CHD5, GPR55, AKR1B1, IREB2, CBR3, CD38, EDNRB, CAV1, DOCK1, CYP1A2, TGFBR2, MIR205, STAU1, KL, ITGA5, FUT4, CDC25C, NR2F6, CD200R1, SDC3, CYP17A1, NOX3,
MAP3K10, DAPK1, BACH2, SFTPD, UBE2N, E2F3, ELN, ESRRG, PRKACB, PLTP, APOBEC3F, PF4, KCNJ2, USP7, NOS1, ARHGAP1, IL6, HSPB1, FHIT, MET, TCF20, STAT5B, ARRB1, GNAQ, BACE1,
SPARC, TFRC, TSC22D3, MAP2K6, CFI, ATG9A, NCR2, EMILIN1, HCN2, FCN3, TIAM1, RAD50, NCOA4, CYSLTR1, COLEC12, CCNG2, SLC5A1, NOX5, ATXN7, IL1R1, WWC1, ALOX15, DICER1, FBLIM1, ITGAD,
SLC22A5, NHEJ1, CTBP1, PGR, ZNF322, FES, STARD4, PLG, DERL3, NFE2, GBP1, TOP2A, PDPK1, SGPL1, WNT1, SLC26A6, GJA1, OXTR, CDK5, TNFSF13, XRCC1, CTNNB1, BCL6, ACVR1B, TOP1,
RET, ABCC2, CCNB1, ADIPOQ, DUSP4, CHRM2, LAD1, TPO, USP13, OLR1, HSF2, CHRNA7, CXCR3, APH1A, CNTF, BMI1, ITGAM, APLNR, ABCB11, CD6, TDP1, CASP2, LGALS3, GADD45B, EIF2AK2,
FOXA1, TLE5, NRF1, SLIT2, SLC2A4, EDNRA, KLK3, TMED10, PIDD1, CCL11, EIF4EBP1, MRGPRD, CYP7A1, RLN2, GTF2H2, MRTFA, GAS6, GATA3, CD209, EIF2B4, MAPK3, PECAM1, CREM, MAT1A, CDKN1B,
TNNT2, NLK, ATXN1, TXNIP, SOX2, ALPI, SAMHD1, SELL, ALX1, LOXL2, PRLR, IKBKE, RAB14, GAPDH, MRAS, SCNN1A, RAB5A, PKIG, PACS2, SPDYC, F2, ETV1, F10, SLC4A1, WNT7A,
CSTB, S100A11, SUV39H1, FTO, TJP2, MMP8, ZBTB16, CNR2, TWIST1, CDC25B, JAK1, BMPR2, HFE, ADD1, C5AR1, PRKCZ, CORO1C, ALDH2, FOXO4, NOX1, SLC9A1, CCR6, C6orf120, ADAMTS4, FOLH1,
MAPK1, GLP2R, CRADD, IL16, FAS, RECK, CYP7B1, CDK7, GAPVD1, ADRA1A, TLR9, PTPRC, HEMGN, SLC4A2, LRP8, NR4A3, KMT2A, MIR125A, H19, CRHR1, CXCL6, NEDD4L, RARB, PI3, MIR34A,
PON2, GSTA4, DPP6, MIR23A, CTNNAL1, ICAM2, UPF1, PER1, GPR143, BRD4, PDGFRA, PAG1, PTRH2, DPYSL2, BTC, IFNA1, ATR, BCL11B, S1PR3, IRS4, PLK2, CACNA1E, FOXP3, ALKBH8, STAT1,
CALB2, PKD1, CCR1, BRD7, B4GALT1, MIF, HNF1B, HBEGF, FCGR2B, NFATC2, SERPINF1, EMSY, CKAP2, KIRREL1, KPNA4, PDCD10, SAA1, TGFB2, TLR6, NRGN, HLA-G, GSK3B, MAPT, RPSA, CIITA,
ACAT1, ATIC, MCFD2, TP63, VIM, ACKR2, CD2, SOCS1, NR1I3, MICA, TOP2B, TYMP, CDK2, SNAI2, TSHB, MIR15A, DEFB1, SART1, TMPRSS11D, MIR190A, FOXO1, WRN, IL12B, EZR, PEG10,
MDM4, DDIT4, EXOSC5, DLK1, ERAP1, PDGFB, GREB1, PPARGC1B, SMAD4, SMURF2, F3, SLC28A2, RRM2, RAD23A, MAP2K3, HTRA2, CREBBP, ZNF350, MAP3K5, CXCR2, PAWR, P2RX7, HRH4, TRPV1, NCSTN,
DRD3, MIR181A2, HDAC6, SAT2, ACOD1, CDH5, STARD13, ABCD2, ASIC1, VIP, SLCO2B1, FEN1, DHX58, PROX1, FCN1, MASP1, PRC1, ACTN1, TRIM41, NCOA3, AGFG1, RELA, MED1, CLCN5, APEX1,
PRKCI, RAD52, RETN, NDUFS4, KCNB1, MIR373, PTHLH, SCN2B, TSC22D1, FAT1, EFNA2, NFYB, KCNK2, IL13, TAB3, KLRA1P, ADORA2A, TNFRSF6B, RGS2, ARFIP2, TBP, HCCS, AKAP13, CCR3, F9,
KCNE3, CDKN1A, GABBR2, STAT3, PPARA, LZTS2, AP2M1, FLNA, HASPIN, S100A4, CGA, ALB, STAM2, F5, MIR31, IL1A, TSLP, NR3C2, NUP98, MIR369, ABL1, MAP2K2, KIF18A, MAVS, PON1,
GCLM, PRKCD, GRIA2, CEBPB, ADORA1, TPM3, TRPC6, HAS1, SEMA4D, LIG1, CDK9, MIR143, HSPE1, ETS1, XDH, IL33R, VDAC2, LRP6, ARRB2, BRAP, CST2, ANO1, TIA1, CEBPD, KCNA1,
PELP1, CDKN2A, SYK, TNFAIP3, PLIN2, F8A1, SETMAR, SH3RF1, MITF, NET1, DIABLO, TRIM28, PLA2G10, ALDH1A1, FPR2, CYP3A5, HOXB4, SFTPA1, MIR503, RBPJ, HSPA9, CXCL2, FGFR1, IL15RA, NCF2,
TMPRSS9, BTRC, CYP19A1, SREBF1, P2RY1, EREG, RGS9, LZTS1, SP1, TARDBP, OGA, TP73, PTPRZ1, TLN1, SGCA, ELMO1, ROBO1, CLOCK, CD27, FOXO3, DUSP6, H3-4, PTGER3, NHERF2, SYVN1,
RIGI, UTS2, HSD17B10, KLF5, DCN, INPP5D, SIVA1, SLC25A4, TRAF4, NQO1, IL2RB, KCNK9, PYCARD, PGLYRP1, ABCC1, SERPINB2, CYSLTR2, HK2, ATP5IF1, TP53BP2, MIR24-2, CXCR4, FCGR1A, GRIN1, MOK,
CCL5, SRY, ADRB2, DAXX, CSNK1D, ADIPOR2, L1CAM, PLCB1, ZFP36, PRODH, BCAT1, THBS1, TPSAB1, BRPF1, RNASET2, AR, PAK6, DAP3, ANGPT4, HMGA2, ZP3, FZD1, STEAP1, APOBEC3G, OSM,
STUB1, DRD1, DNM2, CD22, PTH, SST, BRCA2, TCF7L2, HDAC2, GATA6, PNLIPRP2, GNL3, TIRAP, TACR2, MIR130A, ITGAV, MBNL1, TNFRSF14, MIR29A, LRP1B, SGK3, MTRR, RAB11B, TRPM8, ABCA1,
ZFYVE19, DMTF1, MAP3K7, PRDX4, KLF4, PLAT, LDHA, MUC5AC, CD83, REV1, SLC52A3, RUNX1T1, POLG, UCP2, MIR302A, SQSTM1, ERG, SMO, BIK, CAMK4, SNAP29, DBF4, CIB1, UBXN1, APOA5,
MIR185, MRC2, SFN, CCK, CD93, S100A6, CDKN2B, SLC9A3, LOX, CXCR1, SRF, TBCEL, KLKB1, FFAR4, MIR211, ORAI3, GIP, IRF3, NF1, GSK3A, SET, RASGRP1, IL1RAP, IGF1R, LAIR1,
MMACHC, LGALS9, HSPA1A, XPO1, SGK1, WDR26, VCAM1, AREG, CUBN, PDIA3, CHEK1, PUM2, FMR1, STX5, NR1I2, PTK2B, TFAP2A, SLC22A9, TAL1, ZEB1, IFNB1, TNFRSF12A, GP1BA, SDCBP, CRLF2,
IL6R, GFRA1, RHOXF2, ZFYVE9, YWHAB, IGFBP3, CBL, ITGA6, FZD6, TRPM2, ITK, CALCOCO2, ACVR1C, STX12, VLDLR, B2M, LRRK2, UBE3A, GCM1, CXCL9, PTPA, SLC38A2, CCL26, DSCC1, MYOC,
SLC22A1, RAC1, PERP, BDNF, NPY, LEPQTL1, SULT1E1, SCT, MMP3, MTTP, RPLP0, CYP3A4, HTR1B, CRABP2, ICOSLG, MUC8, DCC, KCNH2, ITGA4, TXN, ENHO, ZBTB25, ZBTB17, APC, GGA1,
RELB, CYTH2, TRIP6, AURKB, P2RY11, CD40LG, PUF60, MYCN, SNAP23, DLC1, AP1S1, HJV, EPHA2, RAG2, ADGRL3, ST13, YAP1, CHEK2, SLC7A2, VPS4A, SH3KBP1, KCNMB2, KCNIP3, MAPRE2, CYP24A1,
AIMP1, TNFSF13B, VAV1, KAT6B, KCNIP2, CD160, GCH1, ATF6, GNB1L, CALR, DNMT3B, PGF, NPM1, AMFR, CXCL11, TAX1BP3, GGA2, MIR126, MYLK3, KLRK1, CD200, RPS6KB1, COMT, CDH3, SELENOH,
SLC2A12, CXCL8, PTPN11, TNFRSF8, SLC30A8, VEGFA, P2RY12, FGF7, ZYX, PLA2G6, AKAP9, PXN, JAG2, HLA-B, SAP30L, KITLG, PAPPA2, VCL, MDM2, CYP2B6, BAD, FTH1, PPP2CA, S100P, EIF3I,
GIPR, EIF3A, UPF3B, SULT2A1, GZMB, TLR4, GRB2, MIR130B, TNFRSF1A, DDR1, RB1, MIR21, CYP1A1, PRKCA, FOSL2, TXN2, LRPPRC, TAF6, PNPLA8, CCL27, FGB, NAT10, IKZF2, ARX, SLC10A2,
XRCC5, PDYN, GNRH2, S100A8, IL23A, MED18, PDE4B, ZNF133, USO1, MAD2L1, TP53, IPCEF1, KDM6A, PDGFRB, SH2D1A, CAPN1, BCL3, AGT, RAD51, KPNB1, CCL23, TNFRSF17, POLA1, PHETA2, RORA,
NPPC, SCRIB, C1QBP, PTGER1, APP, COL1A1, ITGB1, MC4R, AKAP5, ABCG1, AQP3, ATP2A2, MUC16, LMAN1, PDCD6IP, ERCC3, BCAM, TOPBP1, SMAD7, FOS, SIGMAR1, ANXA7, MMP7, PPP1R1B, DDB1,
RAB11FIP1, SLC17A3, APOD, HLA-E, PAK1, ADM, PGGT1B, MAP3K4, FSCN1, CTCF, SMAD3, IL9, SUZ12, KCNE2, S100A13, DSG2, NUB1, COL3A1, DDR2, MIR326, NUMA1, CADPS2, CASP3, KIT, OTUB1,
PHB1, PPM1B, SENP1
